Gene list: GOBP_AMINO_ACID_CATABOLIC_PROCESS
Species: Mus musculus
Database: MSigDB 2026.2.Mm, GO biological process
Description: amino acid catabolic process
Exact source: GO:0009063

Members (115):
- 4930438A08Rik (RIKEN cDNA 4930438A08 gene)
- Aadat (aminoadipate aminotransferase)
- Aass (aminoadipate-semialdehyde synthase)
- Abat (4-aminobutyrate aminotransferase)
- Acad8 (acyl-Coenzyme A dehydrogenase family, member 8)
- Acadsb (acyl-Coenzyme A dehydrogenase, short/branched chain)
- Acat1 (acetyl-Coenzyme A acetyltransferase 1)
- Acmsd (amino carboxymuconate semialdehyde decarboxylase)
- Adss2 (adenylosuccinate synthase 2)
- Afmid (arylformamidase)
- Agmat (agmatinase)
- Agxt (alanine-glyoxylate aminotransferase)
- Agxt2 (alanine-glyoxylate aminotransferase 2)
- Aldh18a1 (aldehyde dehydrogenase 18 family, member A1)
- Aldh4a1 (aldehyde dehydrogenase 4 family, member A1)
- Aldh5a1 (aldhehyde dehydrogenase family 5, subfamily A1)
- Aldh6a1 (aldehyde dehydrogenase family 6, subfamily A1)
- Aldh7a1 (aldehyde dehydrogenase family 7, member A1)
- Amdhd1 (amidohydrolase domain containing 1)
- Amt (aminomethyltransferase)
- Arg1 (arginase, liver)
- Asrgl1 (asparaginase like 1)
- Ass1 (argininosuccinate synthetase 1)
- Atp2b4 (ATPase, Ca++ transporting, plasma membrane 4)
- Auh (AU RNA binding protein/enoyl-coenzyme A hydratase)
- Bcat1 (branched chain aminotransferase 1, cytosolic)
- Bcat2 (branched chain aminotransferase 2, mitochondrial)
- Bckdha (branched chain ketoacid dehydrogenase E1, alpha polypeptide)
- Bckdhb (branched chain ketoacid dehydrogenase E1, beta polypeptide)
- Bckdk (branched chain ketoacid dehydrogenase kinase)
- Blmh (bleomycin hydrolase)
- Cbs (cystathionine beta-synthase)
- Cdo1 (cysteine dioxygenase 1, cytosolic)
- Crym (crystallin, mu)
- Csad (cysteine sulfinic acid decarboxylase)
- Dao (D-amino acid oxidase)
- Dbt (dihydrolipoamide branched chain transacylase E2)
- Ddah1 (dimethylarginine dimethylaminohydrolase 1)
- Ddo (D-aspartate oxidase)
- Dhtkd1 (dehydrogenase E1 and transketolase domain containing 1)
- Dld (dihydrolipoamide dehydrogenase)
- Dlst (dihydrolipoamide S-succinyltransferase)
- Echs1 (enoyl Coenzyme A hydratase, short chain, 1, mitochondrial)
- Etfa (electron transferring flavoprotein, alpha polypeptide)
- Etfb (electron transferring flavoprotein, beta polypeptide)
- Fah (fumarylacetoacetate hydrolase)
- Ftcd (formiminotransferase cyclodeaminase)
- Gad1 (glutamate decarboxylase 1)
- Gcat (glycine C-acetyltransferase (2-amino-3-ketobutyrate-coenzyme A ligase))
- Gcdh (glutaryl-Coenzyme A dehydrogenase)
- Gcsh (glycine cleavage system protein H (aminomethyl carrier))
- Gldc (glycine decarboxylase)
- Gls (glutaminase)
- Gls2 (glutaminase 2 (liver, mitochondrial))
- Glud1 (glutamate dehydrogenase 1)
- Glul (glutamate-ammonia ligase)
- Gnmt (glycine N-methyltransferase)
- Got1 (glutamic-oxaloacetic transaminase 1, soluble)
- Got2 (glutamatic-oxaloacetic transaminase 2, mitochondrial)
- Gpt (glutamic pyruvic transaminase, soluble)
- Gpt2 (glutamic pyruvate transaminase (alanine aminotransferase) 2)
- Gstz1 (glutathione transferase zeta 1 (maleylacetoacetate isomerase))
- Haao (3-hydroxyanthranilate 3,4-dioxygenase)
- Hal (histidine ammonia lyase)
- Hdc (histidine decarboxylase)
- Hgd (homogentisate 1, 2-dioxygenase)
- Hibadh (3-hydroxyisobutyrate dehydrogenase)
- Hibch (3-hydroxyisobutyryl-Coenzyme A hydrolase)
- Hmgcl (3-hydroxy-3-methylglutaryl-Coenzyme A lyase)
- Hmgcll1 (3-hydroxymethyl-3-methylglutaryl-Coenzyme A lyase-like 1)
- Hnf4a (hepatic nuclear factor 4, alpha)
- Hoga1 (4-hydroxy-2-oxoglutarate aldolase 1)
- Hpd (4-hydroxyphenylpyruvic acid dioxygenase)
- Hsd17b10 (hydroxysteroid (17-beta) dehydrogenase 10)
- Ido1 (indoleamine 2,3-dioxygenase 1)
- Ido2 (indoleamine 2,3-dioxygenase 2)
- Il4i1 (interleukin 4 induced 1)
- Ivd (isovaleryl coenzyme A dehydrogenase)
- Kmo (kynurenine 3-monooxygenase)
- Kyat3 (kynurenine aminotransferase 3)
- Kynu (kynureninase)
- Lao1 (L-amino acid oxidase 1)
- Mat1a (methionine adenosyltransferase 1A)
- Mccc1 (methylcrotonoyl-Coenzyme A carboxylase 1 (alpha))
- Mccc2 (methylcrotonoyl-Coenzyme A carboxylase 2 (beta))
- Mtrr (5-methyltetrahydrofolate-homocysteine methyltransferase reductase)
- Nos1 (nitric oxide synthase 1, neuronal)
- Nos2 (nitric oxide synthase 2, inducible)
- Nos3 (nitric oxide synthase 3, endothelial cell)
- Oat (ornithine aminotransferase)
- Oaz1 (ornithine decarboxylase antizyme 1)
- Otc (ornithine transcarbamylase)
- Padi3 (peptidyl arginine deiminase, type III)
- Pah (phenylalanine hydroxylase)
- Pcx (pyruvate carboxylase)
- Pipox (pipecolic acid oxidase)
- Ppat (phosphoribosyl pyrophosphate amidotransferase)
- Ppm1k (protein phosphatase 1K (PP2C domain containing))
- Prodh (proline dehydrogenase)
- Prodh2 (proline dehydrogenase (oxidase) 2)
- Pycr1 (pyrroline-5-carboxylate reductase 1)
- Pycr2 (pyrroline-5-carboxylate reductase family, member 2)
- Pycr3 (pyrroline-5-carboxylate reductase 3)
- Rimkla (ribosomal modification protein rimK-like family member A)
- Rimklb (ribosomal modification protein rimK-like family member B)
- Scly (selenocysteine lyase)
- Sds (serine dehydratase)
- Sdsl (serine dehydratase-like)
- Shmt1 (serine hydroxymethyltransferase 1 (soluble))
- Shmt2 (serine hydroxymethyltransferase 2 (mitochondrial))
- Slc25a44 (solute carrier family 25, member 44)
- Tat (tyrosine aminotransferase)
- Tdh (L-threonine dehydrogenase)
- Tdo2 (tryptophan 2,3-dioxygenase)
- Uroc1 (urocanase domain containing 1)
